Phenotype: posterior recess
Species: Danio rerio
Database: ZFIN single-gene phenotypes, by affected structure or process
Description: Posterior protrusion of the third ventricle.
Identifier: ZFA:0005338
Synonyms: posterior recess of diencephalic ventricle; recessus posterior 
Parent terms: is a anatomical entity; is a anatomical space; part of third ventricle
Aspect: zebrafish anatomy

Genes whose perturbation gives this phenotype (1):
- bsx (brain specific homeobox): (absent) bsx<m1376/m1376> ZDB-PUB-200626-3; (decreased amount) bsx<m1376/m1376> ZDB-PUB-200626-3
